# chemoattractant activity involved in axon guidance

Organism: Macaca mulatta
Source: Gene Ontology annotations
Aspect: molecular function
Evidence codes: IEA electronic annotation

Any chemoattractant activity that is involved in axon guidance.

Genes annotated directly (1):
- WNT5A (Wnt family member 5A): enables, IEA

Identifier: GO:1902379
Synonyms: chemoattractant activity involved in axon pathfinding
Parent terms: is a chemoattractant activity
